Term: squamous cell neoplasm
Species: Homo sapiens
Database: DISEASES (Jensen lab), knowledge channel; confidence from 1 to 5
Description: A cell type benign neoplasm composed_of epithelial cells located in the ectodermal or endodermal cells linking body cavities.
Identifier: DOID:3168
Synonyms: epidermoid cell tumor; squamous cell neoplasms; squamous cell tumor
Parent terms: is a cell type benign neoplasm; is a Glandular and Epithelial Neoplasms
Child terms with annotated genes: acanthoma (6); squamous cell carcinoma (7)

Genes annotated directly (6):
- ACTB (actin beta): confidence 2, AmyCo
- ACTG1 (actin gamma 1): confidence 2, AmyCo
- KRT5 (keratin 5): confidence 4, AmyCo
- LGALS7 (galectin 7): confidence 2, AmyCo
- KRT1 (keratin 1): confidence 4, AmyCo
- KRT14 (keratin 14): confidence 4, AmyCo

Further genes annotated to more specific terms (7):
- CDKN2A (cyclin dependent kinase inhibitor 2A)
- FAT1 (FAT atypical cadherin 1)
- HRAS (HRas proto-oncogene, GTPase)
- NOTCH1 (notch receptor 1)
- PIK3CA (phosphatidylinositol-4,5-bisphosphate 3-kinase catalytic subunit alpha)
- PTEN (phosphatase and tensin homolog)
- TP53 (tumor protein p53)
